# Neuropathy congenital with arthrogryposis multiplex

Organism: Homo sapiens
Source: Enrichr library Rare Diseases AutoRIF ARCHS4 Predictions
Set type: genes associated with a disease
Resource: https://amp.pharm.mssm.edu/geneshot/

Genes (200):
ABCA2, ABL1, ABR, ACAP3, ACIN1, ACO2, ACTN4, AGAP3, AGPAT3, AKT1, ANAPC2, ANKRD52, AP2B1, AP3D1, APP, ARF3, ARFGAP1, ARHGAP35, ARHGAP39, ARHGEF11, ATN1, ATP1A1, ATP2A2, ATXN2L, ATXN7L3,
BAG6, BCL2L2, BLTP2, BSG, BTBD2, CALM3, CAPNS1, CCAR2, CDC42BPB, CENPB, CEP170B, CHERP, CLCN7, CLPTM1, CLSTN3, CLUH, CNOT12, CPSF1, DAB2IP, DAG1, DCTN1, DNAJB2, DNAJC5, DNM2, DVL1,
DVL3, EEF2, EIF3B, EIF4G1, ENTPD6, ERF, FAM168A, FAM168B, FBXL19, GANAB, GBF1, GCN1, GIPC1, GIT1, GLYR1, GNA11, GNB1, GNL1, GTF3C1, HCFC1, HDGF, HDLBP, HMGXB3, HNRNPL, HNRNPUL1,
HNRNPUL2, IGSF8, ILF3, INCENP, INF2, INPPL1, INTS1, ITPR3, KAT2A, KDM5C, KHSRP, KIF1C, KLC2, LENG8, LMNB2, LONP1, LRP5, LZTS2, MAP4, MAPK8IP3, MEGF8, MGAT4B, MICAL3, MINK1, MLLT1,
MOGS, MPRIP, MTA1, MTSS2, MYBBP1A, NACC1, NBL1, NCOR2, NDST1, NELFB, NEURL4, NFE2L1, NOMO1, NOP9, NUCB1, NUMA1, PCNX3, PHRF1, PI4KA, PIP5K1C, PITPNM1, PKD1, PKD1P1, PLCB3, PLCG1,
PLEKHM2, PLOD3, PLXNA1, PLXNB2, PLXNB3, POLR2A, POM121, PPP1R12C, PPP6R1, PRKCSH, PRPF19, PRPF8, PRR12, PRRC2A, PRRC2B, PTBP1, PTPA, PTPN23, RAI1, RALGDS, RANGAP1, REPIN1, REXO1, RP11-958N24.1, RRBP1,
RUSF1, SBF1, SCAF1, SCRIB, SDF4, SEC16A, SEC61A1, SELENON, SEPTIN9, SF1, SH3GLB2, SIN3B, SKI, SLC25A23, SLC27A4, SLC39A7, SLC4A2, SMG5, SNRNP70, SPTAN1, SPTBN2, SRCAP, SREBF2, SRRM2, STRN4,
SUPT5H, SUPT6H, SYMPK, SYNGAP1, TAOK2, TBC1D9B, TEF, TEX261, TLE5, TMEM259, TMEM63B, TNPO2, TOM1L2, TRAF7, TRIM28, TRRAP, TUBB4B, U2AF2, UBTF, UPF1, USP19, USP5, VARS1, ZC3H7B, ZMIZ2
